GO term: double-strand break repair via break-induced replication
Species: Mus musculus
Database: Gene Ontology annotations
Description: The error-free repair of a double-strand break in DNA in which the centromere-proximal end of a broken chromosome searches for a homologous region in an intact chromosome. DNA synthesis initiates from the 3' end of the invading DNA strand, using the intact chromosome as the template, and progresses to the end of the chromosome.
Identifier: GO:0000727
Parent terms: is a double-strand break repair via homologous recombination
Aspect: biological process
Evidence codes: IBA biological aspect of ancestor

Genes annotated directly: involved in, IBA (12):
Cdc45, Cdc7, Gins2, Gins4, Mcm2, Mcm3, Mcm4, Mcm5, Mcm6, Mcm7, Mcmdc2, Mus81
